Organism: Homo sapiens
Source: Harmonizome dataset DisGeNET Gene-Disease Associations
Set type: disease
Association: gene-disease associations curated from genetic association studies
Measurement: genetic association by data aggregation from genome-wide association and other genetic association studies

Genes (38):
- AGER (advanced glycosylation end-product specific receptor)
- ALB (albumin)
- CALCA (calcitonin related polypeptide alpha)
- CASP1 (caspase 1)
- CASP8 (caspase 8)
- CD14 (CD14 molecule)
- CFB (complement factor B)
- CHKA (choline kinase alpha)
- CRP (C-reactive protein)
- EIF2AK2 (eukaryotic translation initiation factor 2 alpha kinase 2)
- GSDMD (gasdermin D)
- HIF1A (hypoxia inducible factor 1 subunit alpha)
- HMGB1 (high mobility group box 1)
- IL10 (interleukin 10)
- IL13 (interleukin 13)
- IL1A (interleukin 1 alpha)
- IL1B (interleukin 1 beta)
- IL1R2 (interleukin 1 receptor type 2)
- IL3 (interleukin 3)
- IL6 (interleukin 6)
- IL7 (interleukin 7)
- MIF (macrophage migration inhibitory factor)
- MIP (major intrinsic protein of lens fiber)
- MMP3 (matrix metallopeptidase 3)
- MOK (MOK protein kinase)
- MYD88 (MYD88 innate immune signal transduction adaptor)
- NLRP3 (NLR family pyrin domain containing 3)
- PLA2G10 (phospholipase A2 group X)
- PLA2G2A (phospholipase A2 group IIA)
- S100A12 (S100 calcium binding protein A12)
- S1PR3 (sphingosine-1-phosphate receptor 3)
- TBK1 (TANK binding kinase 1)
- TEK (TEK receptor tyrosine kinase)
- TICAM1 (TIR domain containing adaptor molecule 1)
- TLR4 (toll like receptor 4)
- TLR9 (toll like receptor 9)
- TNF (tumor necrosis factor)
- TRIM69 (tripartite motif containing 69)

Gene set: Bacterial Sepsis
Link: https://www.disgenet.org/browser/0/1/0/C0684256
